# H3K9me3_fibroblast of lung_hg19_3

Organism: Homo sapiens
Source: Harmonizome dataset ENCODE Histone Modification Site Profiles
Set type: histone modification site profile
Association: gene-histone modification site profile associations by modification of histone near gene in cell line
Measurement: histone DNA-binding by ChIP-seq

Genes (1687):
KRT32, DSC2, ST20, ACTRT1, HPVC1, LYPD3, PWRN2, SNX19, RASD1, TM4SF4, MSX1, LOC100286922, ZNF682, TCP10L2, NPBWR1, MIR4773-2, SPAG17, LCE2D, DIO2, MIR4273, OR10A4, EIF4E, ZNF835, LOC441666, RBM44,
FCHO1, OR5M9, LOC100130950, YBX3P1, PCDHA8, LINC02872, NXPH1, RBMXL2, MS4A6A, GNA12, H19, OR5L2, OR5M10, CYP26B1, PAEP, MEIOC, RAB4A, YBEY, SIX2, DCANP1, ANP32CP, BEND2, MIR3689C, MFAP3L, MROH7-TTC4,
RALYL, LOC440117, NPAP1, LGALSL, ACRBP, FEZF1, MIR3177, SIGLEC5, NUPR1, BAGE3, MIR548T, SMIM15, PCDHGB1, OR3A4P, KRTAP24-1, PKD2L2, GAB4, TC2N, REG3G, OR8J1, ANPEP, SNX18, OR5T1, MYF6, ABCC12,
PRRX1, KIR3DX1, ACSM5, MIR4468, LCE1F, KIR3DL1, PRLHR, OR9G9, MIR4420, ZC3H11D, ANKRD30B, RDH16, LOC100132215, GPC2, REG1B, LOC100507391, EIPR1, CSNK1A1P1, GSS, C1orf174, RBMXL1, TMED1, TRDN, RBPJ, OR2C3,
LOC401320, RNF130, CDIP1, VANGL1, C1QTNF2, PCDHA10, ANKRD54, ZNFX1, EML4, KRTAP6-3, CPXM1, AOC4P, SPAG7, OR4K17, TMEM51-AS1, MEPCE, DEFB115, GTF2IRD1, SNORD115-2, ZNF611, DNM3, ZNF280D, NUDT16L2P, MIR339, H4C7,
MIR374A, TIGD7, ZNF486, LOC100130992, NKX3-2, OR4C3, ZNF540, ACTR3BP5, PCDHGA5, ZNF735, MYF5, MIR551A, SH3GL3, ZNF470, ISM1, RFLNA, GZMH, ZIM2, ZNF716, KRTAP19-7, NOS3, LOC286114, KRTAP4-6, HMOX2, CFAP77,
MIR1827, PCDHAC1, BTNL3, PCDHA12, SNORD12B, GRM7, HCN1, MIR3689D2, RBFOX1, KRTAP5-9, SNRPB2, ZNF284, SLC13A5, PCDHB2, CAMSAP1, GNL3L, TMEM238, POTEC, PLD4, PCDHA1, PRAC1, MIR3689D1, LINC00304, SEL1L2, MIR548F3,
FRG2C, SIGLEC12, PI4K2B, TJP3, PRSS37, DCP1B, CLK4, CTSG, WDR11, KRTAP13-1, NT5C1A, CDC27, TBX20, TUBA3D, ZNF416, DCAF12L1, POLR3GL, TTLL2, LINC00301, MIR622, LIPI, SNORD12, OR2T29, TMEM45B, MRFAP1,
REG3A, PRSS1, PSG5, PCDHGA1, DDX17, MIR134, ZNF578, RBMY2FP, SNORD115-3, MYH7B, PSG1, DLGAP5, SENP5, RBMY1F, PRKACG, LOC145783, AFF3, PTOV1, KRABD3, SKP1P2, TRIM51, MIMT1, MIR3687-1, LOC100129520, H2AJ,
ZNF599, PRDM9, LOC392364, KRTAP26-1, ITGB2, CRPPA, ZNF528, SLA, ZNF564, LINC00207, PROB1, KCNV2, NDUFA13, LINC00254, KCNA3, ZNF268, TECRL, RAB11FIP5, SNORD115-1, NUP58, MIR548Y, CHST9, ZNF560, CLEC14A, MAGEC1,
GALNT14, CTBP1-DT, PCDHB4, SLC2A7, OPN1SW, LOC650226, ZFP28, LOC401134, VGLL2, UBE2QL1, LOC646214, KRTAP19-2, TBC1D30, PROM2, NEUROG1, PCDHA2, EMC10, ADRA2B, OR13F1, SPESP1, MIR2053, ZNF454, GPR45, B3GNT5, LOC100507205,
PAX6, ZNF556, PCDHGA12, MIR632, PCDHGA10, KRT39, SNORA70G, FABP6, DUSP22, TAS2R38, LOC644936, OR13G1, AMN, MPDU1, MIR4457, LINC00466, KLF14, CELSR2, AGBL4, HTR1F, OR4N2, CASP2, SPACA7, MIR1276, TM4SF20,
OR13C8, CCDC144BP, LOC100129055, SNORD115-7, TSPYL5, TEX22, OR5M8, OR5D13, NDN, TCF12, KIR2DL3, PAX3, FBXO39, FAM76A, OR7E156P, OR12D2, PKDREJ, LINC00470, DDX43, DDX19B, OR2W3, NKX6-1, SERPINF2, GPR31, KLHL34,
PAH, RBMXL3, OR5AS1, HSPA5, LINC00652, SLC22A12, LOC100130700, POTED, KRTAP10-8, P2RX5-TAX1BP3, PPP1R17, C12orf76, ACP1, MIR485, CCER1, MIR433, HOXC11, LYNX1, UPF2, PCDHB15, TTC33, MIR663A, MIR4417, NLRP8, KCND2,
CHRNE, SPATA31H1, DEK, ZNF569, ZP2, MIR3689A, LHX2, ST13, THSD4, MIR892B, MIR668, ZNF676, MACROD2, NDUFA6, THEM4, REG1CP, PCDHB13, OR4M2, TTLL10, SNORA65, NKX2-3, DSG1, SLC7A10, DDA1, OR4D5,
LOC100287010, TRMT10B, ARRB2, RNF148, LINC00327, LRP2BP, OPN3, KRTAP21-1, NLRP11, SLITRK4, LINC00273, NBPF22P, OR9G4, F3, NMRAL2P, YPEL3, GALNT13, LINC00421, OR2M3, CHFR, RIPPLY3, FOLH1, CNTN4, KHSRP, MC4R,
OR8H2, ITGA9, MIR4262, AFG3L1P, NRXN3, HOXC13, ZNF582, LCE3B, PIP5K1P1, OR4N5, LUC7L2, ZNF473CR, PCDHA6, LOC100507377, PWRN1, P2RX5, FAM47A, PAGE1, EFCAB10, LRRC59, SLC22A15, GPR50, SYN3, ACTL8, OR4M1,
PALM, LOC285629, AACSP1, ZC3H7A, RBP1, KIF16B, LINC00320, TTC34, ACTL9, FBLL1, ZNF812P, MTUS2, ZNF300, EIF1, SPAG6, PCDHB5, TRAK1, PCDHB9, LOC100132111, FLJ37035, RAMAC, CLDN8, SNAR-E, MTRES1, WDR4,
MON2, PLAAT1, SLC25A2, MIR127, MUC16, AZGP1P1, LPA, LOC643387, PCDHB7, SELENOV, HHEX, TOMM22, TAOK2, ZNF506, KRTAP7-1, PCSK1, MOXD2P, LOC100507651, RIMS4, CTHRC1, TNK1, FAM153CP, TRAPPC1, LYZL2, PRR23C,
TDRD10, LAMTOR1, PNMA8B, ZNF32, DHRS2, ANO5, OR2T11, C17orf107, EIF4E2, MIR3910-2, D21S2088E, ZNF302, ZNF551, BASP1P1, OR8I2, POLE4, BRD7P3, ZNF708, OR2T1, PASD1, ZNF394, LOC285593, KYAT3, LOC100506384, CCS,
ACTN2, CTBP1, RPF1, TRIM44, MYH2, ZNF663P, DSCAM-AS1, ZNF493, PSG10P, STAG3, MIR4791, MAN2A1, PCDHA7, GPR155, DORIP1, OR10S1, SLC2A13, LILRA1, RND3, VHL, ZNF501, LCE3E, FANK1, PLPP2, ZNF471,
TUG1, SLC13A1, PCDHGB3, DNM1L, KLK8, TEX19, OR1G1, ADCY2, TRIM8, ST20-AS1, ZNF880, ELOA3P, PRM2, ATP8B5P, MDGA2, LCE4A, CACNA1I, MYO3A, YES1, B3GNT9, PARN, ELFN1, HAND2-AS1, DDI1, ACOT12,
FUT9, DPPA2, OR10Q1, PCDHGB8P, OR10H3, ZNF99, PABPN1, PCDHGA6, TLX3, PCDHB10, CPNE8, GRHL2, KCNV1, PLSCR2, HERC2P3, CCDC166, ZNF439, ANKRD30A, OR52E8, CFAP20, AURKC, FRRS1L, PGA3, KLRD1, CXCL14,
CEACAM19, PCDHGA7, PRKAR1B, OR2AK2, CRNN, RNF183, BMS1, MIR3150B, NAA60, ALDH1L2, MIR4801, AIP, LOC100631378, PSMD5, PAQR9, TBX22, ZNF583, SUN1, URI1, MIR890, MS4A7, OR1E2, MIS12, SNORD12C, RTL6,
LOC100131347, CYP4Z2P, CRISP2, PCDHA5, SLC67A1-AS, PDE1C, EHD2, H2AC1, LINC00221, HNRNPCL1, LINC00323, PCDHGA3, MIR3194, HK1, R3HCC1L, SLC25A28, SPSB4, KRT23, MIR1301, ZNF140, OR10J1, GLS2, PARM1, KIF15, OR6T1,
NAPEPLD, CYP4F29P, GALNTL6, ANKRD36BP2, ST20-MTHFS, OR5W2, OR4K1, FHAD1, MAGEC2, MIR124-2, SLC35D4, KAT6A, MEOX2, CNTNAP2, LOC93432, CNTROB, SIRPD, MFSD2B, ZNF512, ZNF180, SNAR-H, PCDHA13, CDH7, ANKRD26P3, CNTNAP5,
SNORA11B, CDH17, CSNK1A1L, GLRA3, DLGAP1, LINC00173, NEFM, CPEB1, HERPUD2, OLIG1, MED31, PGLS, SLC39A12, PAPOLB, C10orf55, ATXN8OS, MIR4773-1, MIR382, SNORD116-12, XCR1, TGFB1I1, SNORD116-7, CCDC140, MIR431, H2AC2P,
LCE1D, EPO, HOXC10, SORCS1, ZNF404, SLCO4C1, MROH7, SNORD116-9, ATP5F1EP2, ELAVL4, ZNF132, B3GALT6, MORC2, ANXA2, PRPF3, MIR4480, FOLR3, CYP17A1, KCNJ3, MIR4520-1, TUBA1C, MIR323B, KRTAP20-4, CRNDE, PCDHA4,
CDK10, SH3YL1, PCDHGB4, ZNF354C, NHLRC1, ANKRD30BL, ADAM6, KRTAP15-1, LOC389705, LOC642236, ZFR2, TIAL1, AQP4, FOXG1, MIR3147, BRINP1, ZFP42, MIR135A2, MAP3K20-AS1, OR2G2, MAP10, LOC286177, TACR3, DSG4, OR8J3,
OR8K1, GIMAP4, FSCB, TRIM42, PCDHGB7, REEP3, LILRB4, ZNF91, PSCA, DEFB124, MALL, OR5D18, FBXL5, LOC100129345, MIR548G, MCM3AP, NSMCE4A, DYNC1LI2, EIF3H, TFF2, CERS6, LOC100499194, ZNF137P, SHISAL2A, PCDHGA2,
OR9G1, ZNF572, KRTAP19-3, ADCY7, SNORD115-14, MS4A1, FSIP2, KPNA7, MGC2889, PPP2R2C, AQP7P1, TMEM116, NPY4R, LCN8, CABP5, MIR128-2, MIR518C, CBR1, ZNF285, BAAT, WNT11, TARM1, CDYL, OR2T12, SDHAP3,
CD7, MIR4639, FAM50B, LRG1, AIF1L, MYADML, KLHDC7A, OR3A1, MS4A12, CBLN4, C1orf52, AMY2A, ELOA3BP, PRSS38, NEXN, TBX4, OR2M5, TFAP2A, SLC25A51P1, ZNF736, TRIM71, LOC284023, LINC00028, LACTB2, IVL,
TOX2, ARHGAP39, MIR1973, CFAP91, MIER2, LOC730102, CYP4F11, KRTAP19-4, CDA, TAFA2, CKB, MIR4776-1, CEACAM18, ZNF90, C1RL-AS1, ZNF75A, IFT88, PRECSIT, TRIML2, RANBP17, TMEM44, MIR1324, MIR888, OR4C46, OR4N3P,
PRDM15, PCDHA9, GIMAP2, MIR1206, ZNF502, PHF20, AKAP10, NLRP6, OR2L1P, FMR1NB, LOC407835, ZNF559-ZNF177, C18orf63, BOLL, PHETA2, TBCD, SNORD116-1, OR3A3, HERC2P4, SLCO6A1, LOC255654, KRTAP19-5, FOXR1, PGPEP1L, SIRPB2,
GNAS-AS1, ACSL5, CELSR1, RPL10L, DDIT3, MAL2, ZNF253, NGDN, FERD3L, FRG1, SERPINA9, ZNF669, KLHL9, OR4F6, GASK1A, PDILT, LINC01555, MOV10L1, SLC6A16, LCE3A, MARCHF1, PDHA2, HDC, OR7D2, ZNF559,
PIK3R5, LINC00442, OR2G6, LOC100505715, ZNF597, KRTAP10-5, EIF3IP1, TMEM167B, H1-6, LINC00588, LRRC3B, NLRC5, TRIM59, C3P1, HAND2, OR10G3, SNORD116-2, ZNF729, GAS6, BPIFA2, NQO1, LOC100132352, CD1E, ZNF681, REG1A,
TRIM52, PEG3-AS1, KRTAP10-11, OR5J2, KRTAP8-1, SYCE1, FGD3, C17orf100, OTX1, SRGAP3, EFCAB13, OR8U3, CCDC185, ZIK1, C14orf39, TCL1B, ZNF781, SYT13, MIR1908, TRIM58, PHF2P1, DPPA5, LOC100506730, NME6, RSBN1L,
HRC, CCDC167, SNORD116-8, SF3A2, TLR4, MIR3689E, KRTAP21-2, CYTH4, CA10, C2CD4C, OR5D14, RNF133, MIR4776-2, ZNF239, NUDT19, PCDH8, XPNPEP3, NUAK1, RPS4Y1, FJX1, OR6F1, LPAR2, SNX16, CBX1, NUB1,
LOC284578, ATF7IP2, PCDHB18P, ZNF773, DRD5, ZNF207, TGFBR2, REREP3, PSMD11, OSBPL11, MCC, PPP2R2D, OR2M4, ZIC5, DNAAF5, OR4A16, ZNF567, APOBEC3B, RNF32, NLRP4, DLX6, ENDOG, LCE3D, SNORD116-11, TASOR,
LOC649330, PCDHGA8, ANKRD20A8P, AKAP11, TAC1, PLPP4, PCDHB1, MIR3689B, ADNP2, PRDM2, RBM4B, PCDHB12, OR11H2, TEX56P, MIR4762, CDH10, OR2T10, HSPA2, BNIP3, APRG1, PCDHGB2, ZNF595, MYO1H, TSG1, ST8SIA6,
TRANK1, RPL23P8, MIR561, OLFM3, BATF, SLC66A1LP, MIR432, OR10H4, KLKB1, ZFP69B, OR5AP2, MIR4514, MIR4770, EIF5A2, TAF7, HOXD13, NOX5, C6orf118, POU4F3, CDK5R2, NT5C1B, EDF1, ITPRID1, OR14I1, LOC286083,
ZNF12, KPRP, SPATA22, TLR1, CSTF3, KCTD5, TPTE, KRABD5, FAM169A, CADPS2, ADCY9, KRTAP22-2, AGBL1, RP9P, OR2L8, EBF2, ZFP37, PCDHA11, KRTAP10-9, SDF4, BUB1, PROM1, FER1L6, ALOX15B, ZP4,
OR11L1, AATF, LOC100505912, GRXCR1, SPHKAP, CERS5, NLRP13, ZNF737, SNORA70C, OR1L4, OOSP2, USF1, USP16, NRBP2, LOC645166, OR5D16, CHMP3, ZNF876P, OR2M2, MLLT10P1, SRRM2, OR4C15, RARRES1, FBXL8, PSG9,
CECR7, TMEM160, OR4K15, ZNF606, RPS14, OR4C12, BAGE4, MLC1, MIR4508, ZNF772, GSX1, PLSCR4, PEG10, OR11G2, MIR3663, OR2AT4, CASS4, KRTAP23-1, PRDM6, TBPL2, SCT, FAAH, BAGE, MYO1B, TSSK1B,
LOC151174, KRTAP6-1, KDM3B, BTBD18, KBTBD7, LOC100133050, ZNF154, LINC02393, LINC00251, NNAT, RAB37, LIAT1, SYCP3, CPA4, GIMAP1, OR2G3, TGOLN2, LOC284294, LEP, OR2T3, SAR1A, ZNF134, ZCWPW1, MIR602, LOC440300,
PENK, TEX47, SNORD116-4, MS4A13, N4BP3, OR7E5P, GPR39, ARL5B, OR2L13, LILRP2, MIR4263, DMRT2, OR4Q3, H2BC1, ZNF518B, ACYP2, UGT2B15, CPXM2, DELEC1, SEPHS2, TMEM132D, LOC390705, FAM90A10, BAGE5, STOM,
GUSBP10, UNCX, EXOSC2, MYH4, MIR1247, TAS2R39, PLG, DSC1, PICSAR, ZNF117, ADGRG6, DSG3, PCDHB16, CLEC5A, ZNF594, POM121L12, PSMB1, SOX30, GBP5, ADRA2A, RTL1, AKR7L, RIT2, LCE3C, GIMAP1-GIMAP5,
ERP29, ANKRD30BP2, RUSC2, ARHGEF3, ASB2, OR11H6, PCDHB11, PCDHGB5, NAP1L6P, DTHD1, LAIR2, LOC653486, MIR3668, XKR3, DPH2, CLEC4C, MIR663B, C10orf88, DNASE2, INSM2, KRTAP13-2, ZPBP2, LINC00174, KIR3DL3, COX6A2,
PRR23A, ABCA17P, FLJ46066, CEP15, OR4K13, FRG1BP, NLRP10, OR56A5, NLRP5, TRAPPC12, ZNF841, OR11H4, CHUK, OR4K5, TBC1D3F, OR2W5, RPA2, ZNF432, OR4A47, PPIG, UCP1, TEKT4P2, PRR32, ZNF274, LOC100130331,
BDKRB1, USP44, MIR4297, SPATA8, ACVRL1, CDH8, CARTPT, SNORA74B, MARK2P9, SNORD116-5, FAM138D, TPM4, MIR524, MIR3620, ART1, CHD4, ZNF844, TRIM60, EN1, LOC285484, CNTN6, CASP4, SERPINB7, MAGEC3, ACTBL2,
PLAAT5, ZNF461, EPHX3, HIF3A, PCDHGC4, OR4C16, MSL3B, MAGEB10, LOC400654, SIX3, BIRC8, ZNF565, IRX5, XKR6, SLC35G5, SLC25A15, TRIM16L, PIWIL2, LOC494127, SLC30A8, ARFGAP3, OR2L2, KIAA1143, GSTM2, FMC1,
ATG4B, KRT33A, PCDHA3, OR6K6, KRTAP20-3, OR8U8, MYL12A, KRTAP25-1, ZNF200, MEG3, LOC441601, MMP8, ZNF626, CYP2C19, ZNF264, PSMB7, PDPK1, SUN5, RBCK1, LINC02167, DBX1, MIR4520-2, ZNF727, ENOSF1, SNAR-F,
FAM217A, VPS37B, SNORD116-6, NLRP2, ZNF331, MIR545, TSPEAR-AS2, LOC100129138, DDX3Y, MIR3689F, SFSWAP, PTER, MIR548AN, C1QA, ZNF257, USP9Y, TDRD6, TRIM64C, ZNF208, PCDHB6, ESRRG, SLC10A2, PCDHGB6, SAMSN1, BCL2L11,
OR5AR1, SGCE, PAX9, MIR3614, ELOA2, VAC14, B4GALT6, ARSD, THSD7B, STK31, NT5C1B-RDH14, LINC00272, OR4C6, CLDN3, CYP4F2, GLB1L3, KRTAP13-3, NABP1, UBE2H, KHDRBS2, ZNF43, ZNF350, LOC401463, KIF2B, CENPBD1P,
SCGB1C1, RPS4Y2, OR5L1, ZNF847P, OR10H2, CIB3, DSC3, MTMR3, LOC284788, MRPS14, PSG2, OR1A2, ANXA2P3, SLCO1B3, HTR3E, KRTAP20-2, LRIF1, LINC00487, ZNF610, KRTAP22-1, FCN1, NIBAN3, MC2R, SERPINA13P, KCNJ18,
ZNF300P1, ZNF114, ZSCAN12P1, NKX2-6, MIR3648-1, HS3ST2, SLFN12L, GHSR, MORC2-AS1, HOOK1, GALNTL5, PSG4, OTX2, TUBGCP3, LOC440173, ZNF383, NAPSB, MIR892A, FHIP2B, SNORD116-3, LINC00226, GSN, EZH1, PSG8, WBP2NL,
GBP3, OR8H3, MIR891A, MIR1238, TRADD, CD300LB, KLHL1, KLHL35, GABRG2, PLEKHA5, CDH1, OR4N4, PRAMEF12, GAS8-AS1, NMD3, ZNF273, PHAX, FEM1C, ZKSCAN7, MDM2, ZNF826P, TRA2B, BARHL2, TENT5D, RGS22,
KRTAP11-1, GPR158, PRR23B, OR2T33, LDHA, GABRA6, ARHGAP30, TMEM185B, GDA, PLGRKT, ZNF414, ZNF718, CALN1, FAM27E5, PTMA, ZNF133, PCDH17, GSC2, LCE1A, TBC1D3, OR10J3, NUP210P1, OTOP1, DKFZp434L192, OR14A16,
PAXX, CHRM3, OR4K14, USP29, TSSK6, SSTR1, SNORA71D, NAXD, CCDC87, MIR3667HG, BAGE2, LOC375196, MESTIT1, JAKMIP1, OR1C1, B3GAT1-DT, ACIN1, STRA6, GPR141, CHEK2P2, CFAP90, MIR3910-1, TRAF1, MS4A4A, FN3K,
GIMAP6, SNORD116-13, MXRA5, HDGFL1, PSG6, JRK, EDRF1, RBP7, ZSCAN23, SBNO2, YJU2B, NUAK2, DPPA3, OR51B4, PRB2, MS4A3, SNORA14A, OR4X2, KRTAP20-1, C2CD4D, KRTAP19-1, GOSR1, PRSS3, ANKAR, SHE,
POTEH, RBM15B, KCNA7, MIR3185, NET1, LOC100128398, GBP2, SNORD116-10, MIR3150A, ZBTB17, MTMR7, ZNF181, KCNS2, TKTL2, CCT8L2, RNF32-DT, HULC, OR5M11, CYP1A1, KPLCE, LOC401010, ZCCHC7, SUCLG2, TMEM89, FTHL17,
LACTB, CEBPA, SLC7A5, ALX1, LTBP4, C19orf38, OR2T4, PLEKHJ1, TEKT4, PCDHGA11, TRIM48, SIRT2, PCDHGA9, DIO3, MBOAT4, MIR4327, GP2, CYP2D6, OR2V2, PRSS58, TERC, MIR4440, PCDHGA4, PCDHB19P, NSUN7,
P2RX2, CLDN17, EXOSC6, IL36B, FLJ36000, LAT, C15orf40, ZNF141, MAGEB6, AGGF1, PCDHB3, MMP25, ANKRD34A, TMPRSS12, IHO1, IKBKE, OR6V1, RHBDD1, FSTL5, KCNG2, SUMO3, REXO4, KCNQ1OT1, APEH, ZNF570,
MIR4685, GARIN5A, KCNH7, TRAPPC2B, RNF135, TPRX1, OR2L3, OR2Z1, CALM3, ZNF547, MIR4743, KIR2DS4, TAS2R16, FTL, LIPF, KCNC3, NIPA1, COMMD6, KRTAP13-4, PCDHB17P, MYT1L, OR9A4, MPEG1, RPSA2, MRS2,
SBF1P1, PCDHAC2, MIR1244-1, PCP4L1, OR8U1, OR2M1P, XKR9, KIF25, GABRA1, MIR615, MIR199A1, DEFA5, ZNF683, PEG3, TMEM51, KASH5, ADH1C, RFPL3, SNURF, CADPS, MIR658, GABRG1, TBP, GNG5, NKAPL,
CNGA4, MAGEA5P, LINC00460, MIR1297, GZMB, GRK7, LOC340107, HAO1, GRM3, KCNC1, ECHDC2, BTG2, DHX40, FNDC3A, LCE2A, PIGG, PSG7, MIR136, NME8, C14orf119, LOC339975, CTAGE1, DCAF4L1, ARX, MTRNR2L5,
MIR3200, GCSAML, KRTAP6-2, CYB5A, KRTAP19-6, MIR3916, ZFP41, SNORD115-6, TRIM36, CCNQP1, KRTAP27-1, PGBD1, ZNF562, FOXO3B, SCRN1, OR5T2, TIGD1, LCE1C, OR5C1, MKRN3, NMRAL1, HCK, DEGS2, OR2T6, OR14C36,
LOC100506321, ZNF615, MIR4424, TTTY5, PRAC2, AQP4-AS1, ABCA3, MAGEB16, GIMAP7, MAGEL2, MACROD2-AS1, DCAF4L2
